Organism: Homo sapiens
Source: DisGeNET, all sources
Class: Laboratory Procedure

Score 0.1 to 0.3 (9):
- F12 (coagulation factor XII)
- GRK6 (G protein-coupled receptor kinase 6)
- IL16 (interleukin 16)
- KLKB1 (kallikrein B1)
- ROBO2 (roundabout guidance receptor 2)
- LARP7 (La ribonucleoprotein 7, transcriptional regulator)
- LINC01163 (long independently transcribed non-coding RNA 1163)
- LINC01950 (long independently transcribed non-coding RNA 1950)
- MIR302CHG (miR-302/367 cluster host gene)

Disease: Interleukin 16 Measurement
UMLS: C2697764
